# PMC7403727-CTM2-10-e41-s004.xlsx-up RM-H2O2 Vs RM-Ctrl-Unnamed 1

Organism: Homo sapiens
Source: Enrichr library Rummagene signatures
Set type: gene sets mined from supplementary tables of open-access papers
Resource: https://rummagene.com/

Labelled up (537):
ABCB7, ACAA2, ACER3, ACLY, ACP5, ACSL5, ACTA2, ACTR2, ADM, ADNP, AK4, AK4P3, AKT2, ALDH7A1, ALMS1, AMZ2, ANAPC11, ANAPC13, ANAPC5, ANXA6, API5, APOBEC3B, APOBEC3D, APOBEC3F, APOBEC3G,
APOBEC3H, APP, ARHGAP5, ARHGAP6, ARHGEF1, ARPC1B, ASAP1, ASB8, ATG13, ATG16L2, ATG5, ATN1, ATOSA, ATP13A3, ATP5MC1, ATP5PD, ATP6V1H, ATP8A1, AVL9, B4GALT7, BAD, BAX, BCAS3, BIRC2, BMI1,
BNIP1, BRCC3, BRD1, BTF3L4, BTN2A1, BTN2A2, BTN2A3P, C1QC, CAPZA2, CCAR2, CCDC112, CCDC126, CCDC32, CCDC90B, CCNT2, CCSER2, CCT6B, CCT7, CD33, CD80, CD86, CD9, CDC27, CDKN1A, CEP164,
CES1, CES1P1, CIAO3, CISD2, CLCN6, CLEC2D, CLK3, CLN5, CLTA, CMTR1, CNOT10, COMMD3-BMI1, COPS8, COPZ1, COQ6, COQ9, COX7A2, COX7A2P2, CSF2RB, CSPP1, CSTF2, CTBP2, CTDSP1, CTDSPL, CYB561A3,
CYFIP2, CYLD, CYTH1, DAPK1, DAPK3, DAZAP1, DBNDD2, DCAKD, DDB2, DDX39B, DDX6, DET1, DHCR24, DHCR7, DHRS9, DHX32, DHX36, DHX58, DIS3, DNAJC16, DNASE1L1, DOCK4, DSN1, DUS2, DUS3L,
DZANK1, EHMT2, EIF2A, EIF3G, EIF4ENIF1, EIF4G1, ELP3, ENOX2, EPB41L1, ERBIN, ERGIC2, ERI1, EVL, EXOG, EXT2, EZH1, FAM107B, FAM131A, FAM168A, FAS, FASN, FBXL17, FBXL20, FDFT1, FDXR,
FFAR4, FGFRL1, FKTN, FNDC3B, FOXP1, FOXRED2, FXR1, FXYD5, GABPA, GADD45A, GAS2L3, GAS7, GET1, GGCT, GLYCTK, GMFB, GNAI2, GOLGA2, GOLGA3, GPR137, GRB10, GRHPR, GRINA, GRSF1, GSDMD,
GSDME, GTF2I, H1-0, H2AC4, H2AC8, H2BC5, HACD3, HARS1, HDAC5, HEATR6, HERC4, HIPK3, HIRA, HLA-DMA, HMBS, HMG20A, HMGXB3, HP1BP3, HSD17B4, HSP90AA1, HSP90AA4P, HSPH1, ICA1, IDH3A, IDUA,
IER2, IFITM2, IFITM3, IL21R, IMPA2, IMPDH1, INKA2, INO80C, INPP5F, INSR, INTS3, IP6K2, JDP2, JPT1, KCNAB2, KCNC3, KCNE3, KCTD20, KIAA0753, KIAA1191, KIF13A, KLF6, LAP3, LPAR6, LRP5,
LRRC23, LTBR, LY86, LYST, MAP7D3, MAPKAPK5, MATR3, MCFD2, MCM9, MCMBP, MCRIP1, MCRS1, MCTP1, MDM2, MEN1, METTL23, METTL5, MICU1, MIER3, MLX, MOB4, MRPL21, MRPL34, MRPL55, MRPS18A,
MS4A4A, MS4A4E, MT-ATP8, MT1X, MT2A, MTA3, MTIF3, MVD, MYO19, NAE1, NARF, NAXE, NBEAL2, NBN, NCAPH2, NDOR1, NDUFA13, NDUFB2, NDUFB9, NEK8, NELFA, NFIC, NFKBIB, NHEJ1, NHERF1,
NIF3L1, NOL3, NOMO1, NOMO2, NOMO3, NOTCH3, NPRL3, NQO1, NR2C1, NTAQ1, NUDT9, NVL, OAZ3, OSBPL3, OSBPL8, OXA1L, PADI4, PANK2, PAPOLA, PAPOLG, PARP2, PARP3, PBX3, PCBD2, PCCA,
PCCB, PCGF6, PCTP, PDHA1, PELI3, PELP1, PHB2, PHETA1, PI4KB, PIGL, PIK3CA, PIK3R1, PLK2, PLXNA2, PMS2, PNKP, PNPLA6, PPFIA1, PPIA, PPIL2, PPM1B, PPP1R37, PPP2R1B, PPP6R3, PRMT1,
PRPS1, PSMA4, PSMC4, PSMC6, PSME3IP1, PTGFRN, PTOV1, PTP4A1, PTPA, PTPN2, PTPRF, PUM1, RAB11FIP4, RAB1B, RAB1C, RAB34, RAB8B, RABEPK, RABL2A, RABL2B, RALB, RANBP1, RARA, RASSF2, RBBP4,
RCBTB2, RCN2, RER1, RETSAT, RFX3, RMDN2, RNF10, RNF170, RNF24, RNH1, RNMT, RNPEPL1, RPP14, RPS14, RPS19, RPS3A, RPUSD4, RRM2B, RSAD2, RTEL1, RTF2, RUFY1, RUSF1, S100A6, SANBR,
SCAMP1, SCP2, SCRIB, SDCBP, SDHD, SEC61A1, SECISBP2, SELENOT, SENP6, SEPHS1, SEPTIN10, SF3A1, SGMS1, SH2D3C, SHLD2, SIDT2, SIGIRR, SIGLEC6, SIRT3, SLC16A6, SLC1A3, SLC25A28, SLC25A30, SLC29A1, SLC30A3,
SLC30A6, SLC36A1, SLC3A2, SLC4A2, SLC61A1, SLC75A1, SLC7A8, SLITRK4, SLMAP, SMARCA4, SMARCE1, SMC4, SMC6, SMYD2, SNX12, SON, SORBS3, SP3, SPART, SPCS2, SPG21, SPIDR, SPOP, SRRM1, SSBP1,
ST3GAL2, STOML1, STOML2, STRADA, STX3, SUCLG2, SULT1A1, SULT1A2, SULT1A3, SULT1A4, SUPT7L, SYK, SYNGR2, SYVN1, TAF2, TAOK3, TBC1D10B, TBC1D22A, TCF12, TCN2, TCP11L1, TCTN3, TENT2, TEP1, TERF2,
THOP1, TIPARP, TLE4, TM2D1, TM7SF3, TMBIM6, TMCC3, TMEM161B, TMEM219, TMEM33, TMEM68, TNFAIP8, TNFRSF10A, TNFRSF10B, TNFRSF10C, TNFRSF10D, TNIP2, TOB1, TOP1MT, TP53, TP53I11, TP53INP2, TPGS2, TPK1, TRAP1,
TRAPPC5, TREML1, TREX2, TRIP10, TRIQK, TRNT1, TSPO, TTC3, TUBB6, TUBGCP2, TVP23B, TVP23C, TVP23C-CDRT4, TXNDC15, TXNRD2, U2AF1, UBE2D3, UBE2Z, UBL5, UBXN11, UCN, UFSP2, UGDH, USB1, USF1,
USP19, VKORC1, VPS11, VPS33A, VPS37A, VRK3, WBP2, WDR18, WDR19, XPNPEP1, ZBTB34, ZFAT, ZFHX3, ZFYVE1, ZMAT3, ZMYND11, ZNF142, ZNF169, ZNF235, ZNF274, ZNF48, ZNF486, ZNF506, ZNF575, ZNF579,
ZNF598, ZNF638, ZNF679, ZNF722, ZNF735, ZNF768, ZNG1A, ZNG1B, ZNG1C, ZNG1E, ZNG1F, ZSCAN30

Study: PMC7403727
